# Y-linked deafness 2

Organism: Homo sapiens
Source: Rat Genome Database disease ontology annotations
Evidence codes: IAGP association of genotype and phenotype

A Y-linked deafness characterized by male-limited bilateral progressive sensorineural hearing loss of variable severity, with onset in the third to fifth decades of life that has material basis in mutation in the TBL1Y gene on chromosome Yp11.2.

Genes annotated directly (1):
- TBL1Y (transducin beta like 1 Y-linked): IAGP from OMIM; IAGP from ClinVar PMID:25741868

Identifier: DOID:0111758
Synonyms: DFNY2; TBL1Y-RELATED CONDITION
Parent terms: is a Y-linked deafness
